Compound: PD085781
Species: Homo sapiens
Database: Probes & Drugs

Targets (13):
- PTPN3 (protein tyrosine phosphatase non-receptor type 3): biochemical pActivity 4.86
- UBLCP1 (ubiquitin like domain containing CTD phosphatase 1): cellular pActivity 6.15
- PTPN14 (protein tyrosine phosphatase non-receptor type 14): biochemical pActivity 5.08
- EPM2A (EPM2A glucan phosphatase, laforin): biochemical pActivity 4.99
- CDC14A (cell division cycle 14A): biochemical pActivity 5.14
- PTPN1 (protein tyrosine phosphatase non-receptor type 1): biochemical pActivity 4.89
- PTPN2 (protein tyrosine phosphatase non-receptor type 2): biochemical pActivity 5.0
- DUSP10 (dual specificity phosphatase 10): biochemical pActivity 5.24
- DUSP3 (dual specificity phosphatase 3): biochemical pActivity 5.22
- DUSP23 (dual specificity phosphatase 23): biochemical pActivity 4.94
- PTPN7 (protein tyrosine phosphatase non-receptor type 7): biochemical pActivity 5.06
- PTPN11 (protein tyrosine phosphatase non-receptor type 11): biochemical pActivity 5.27
- PTPN6 (protein tyrosine phosphatase non-receptor type 6): biochemical pActivity 5.1
